Organism: Homo sapiens
Source: Enrichr library Rummagene signatures
Set type: gene sets mined from supplementary tables of open-access papers
Resource: https://rummagene.com/

Labelled up (129):
- ABHD8 (abhydrolase domain containing 8)
- AEBP1 (AE binding protein 1)
- AIFM2 (AIF family member 2, ferroptosis suppressor)
- AKT3 (AKT serine/threonine kinase 3)
- APOBEC1 (apolipoprotein B mRNA editing enzyme catalytic subunit 1)
- ARMCX3 (armadillo repeat containing X-linked 3)
- BCL2L11 (BCL2 like 11)
- CAMK2N1 (calcium/calmodulin dependent protein kinase II inhibitor 1)
- CASP4 (caspase 4)
- CASP5 (caspase 5)
- CCND2 (cyclin D2)
- CCRL2 (C-C motif chemokine receptor like 2)
- CDKN2A (cyclin dependent kinase inhibitor 2A)
- CIB2 (calcium and integrin binding family member 2)
- CLIC6 (CLIC family member 6)
- COL8A1 (collagen type VIII alpha 1 chain)
- COTL1 (coactosin like F-actin binding protein 1)
- CP (ceruloplasmin)
- CPE (carboxypeptidase E)
- CPNE8 (copine 8)
- CPQ (carboxypeptidase Q)
- CRLF1 (cytokine receptor like factor 1)
- CTSZ (cathepsin Z)
- DBN1 (drebrin 1)
- DCXR (dicarbonyl and L-xylulose reductase)
- DDIT4L (DNA damage inducible transcript 4 like)
- DENND2A (DENN domain containing 2A)
- DPYSL3 (dihydropyrimidinase like 3)
- EFEMP2 (EGF-like fibulin extracellular matrix protein 2)
- ENPP5 (ectonucleotide pyrophosphatase/phosphodiesterase family member 5)
- EPDR1 (ependymin related 1)
- EPN2 (epsin 2)
- ETS1 (ETS proto-oncogene 1, transcription factor)
- FAH (fumarylacetoacetate hydrolase)
- FAM171B (family with sequence similarity 171 member B)
- FAT1 (FAT atypical cadherin 1)
- FBLIM1 (filamin binding LIM protein 1)
- FBLN2 (fibulin 2)
- FGF1 (fibroblast growth factor 1)
- FMNL3 (formin like 3)
- FMO1 (flavin containing dimethylaniline monoxygenase 1)
- FSTL1 (follistatin like 1)
- GGTA1 (glycoprotein alpha-galactosyltransferase 1 (inactive))
- GIMAP8 (GTPase, IMAP family member 8)
- GLI3 (GLI family zinc finger 3)
- GPR176 (G protein-coupled receptor 176)
- GPRC5B (G protein-coupled receptor class C group 5 member B)
- GRB14 (growth factor receptor bound protein 14)
- GYPC (glycophorin C (Gerbich blood group))
- HS3ST1 (heparan sulfate-glucosamine 3-sulfotransferase 1)
- HSPG2 (heparan sulfate proteoglycan 2)
- HTRA1 (HtrA serine peptidase 1)
- ID3 (inhibitor of DNA binding 3)
- ID4 (inhibitor of DNA binding 4)
- IGF2BP2 (insulin like growth factor 2 mRNA binding protein 2)
- IGFBP4 (insulin like growth factor binding protein 4)
- IGFBP7 (insulin like growth factor binding protein 7)
- IL17RD (interleukin 17 receptor D)
- IL7 (interleukin 7)
- INSL3 (insulin like 3)
- ISG20 (interferon stimulated exonuclease gene 20)
- LBP (lipopolysaccharide binding protein)
- LDHD (lactate dehydrogenase D)
- LEFTY1 (left-right determination factor 1)
- LEMD1 (LEM domain containing 1)
- LMCD1 (LIM and cysteine rich domains 1)
- LOX (lysyl oxidase)
- LOXL1 (lysyl oxidase like 1)
- LRG1 (leucine rich alpha-2-glycoprotein 1)
- LRRC8A (leucine rich repeat containing 8 VRAC subunit A)
- LST1 (leukocyte specific transcript 1)
- LTBP3 (latent transforming growth factor beta binding protein 3)
- LTBP4 (latent transforming growth factor beta binding protein 4)
- MANSC1 (MANSC domain containing 1)
- MMD (monocyte to macrophage differentiation associated)
- NES (nestin)
- NET1 (neuroepithelial cell transforming 1)
- NOX4 (NADPH oxidase 4)
- NT5DC2 (5'-nucleotidase domain containing 2)
- NT5E (5'-nucleotidase ecto)
- NTN4 (netrin 4)
- PADI1 (peptidyl arginine deiminase 1)
- PALM (paralemmin)
- PCDH9 (protocadherin 9)
- PDGFRL (platelet derived growth factor receptor like)
- PGLYRP1 (peptidoglycan recognition protein 1)
- PORCN (porcupine O-acyltransferase)
- PRKG2 (protein kinase cGMP-dependent 2)
- PROS1 (protein S)
- PRRX2 (paired related homeobox 2)
- RAMP1 (receptor activity modifying protein 1)
- RARB (retinoic acid receptor beta)
- RASA3 (RAS p21 protein activator 3)
- RBMS3 (RNA binding motif single stranded interacting protein 3)
- RBPMS (RNA binding protein, mRNA processing factor)
- RFLNA (refilin A)
- RGS17 (regulator of G protein signaling 17)
- RNF145 (ring finger protein 145)
- ROBO1 (roundabout guidance receptor 1)
- RPL22 (ribosomal protein L22)
- SCARA3 (scavenger receptor class A member 3)
- SCT (secretin)
- SDF4 (stromal cell derived factor 4)
- SEMA5A (semaphorin 5A)
- SHISA4 (shisa family member 4)
- SLC15A2 (solute carrier family 15 member 2)
- SLCO3A1 (solute carrier organic anion transporter family member 3A1)
- SMPDL3A (sphingomyelin phosphodiesterase acid like 3A)
- SORD (sorbitol dehydrogenase)
- SPARC (secreted protein acidic and cysteine rich)
- ST3GAL3 (ST3 beta-galactoside alpha-2,3-sialyltransferase 3)
- ST8SIA4 (ST8 alpha-N-acetyl-neuraminide alpha-2,8-sialyltransferase 4)
- STAB1 (stabilin 1)
- STRA6 (signaling receptor and transporter of retinol STRA6)
- SULF1 (sulfatase 1)
- SYTL2 (synaptotagmin like 2)
- TGM2 (transglutaminase 2)
- TJP3 (tight junction protein 3)
- TMEM158 (transmembrane protein 158)
- TMEM176A (transmembrane protein 176A)
- TMEM176B (transmembrane protein 176B)
- TMIE (transmembrane inner ear)
- TNIK (TRAF2 and NCK interacting kinase)
- TNK2 (tyrosine kinase non receptor 2)
- VAMP4 (vesicle associated membrane protein 4)
- VEGFA (vascular endothelial growth factor A)
- VEGFC (vascular endothelial growth factor C)
- WFS1 (wolframin ER transmembrane glycoprotein)
- ZC3H12A (zinc finger CCCH-type containing 12A)

Set: PMC4264052-mmc3.xls-UP In organoids-Unnamed 6
Study: PMC4264052
